Organism: Homo sapiens
Source: Harmonizome dataset CCLE Cell Line Gene CNV Profiles
Set type: cell line
Association: gene-cell line associations by copy number variation of gene across cell lines
Measurement: copy number variation by microarray

High copy number (137):
- LINC00589 (long independently transcribed non-coding RNA 589)
- PRAMEF19 (PRAME family member 19)
- PRAMEF15 (PRAME family member 15)
- PRAMEF17 (PRAME family member 17)
- PRAMEF14 (PRAME family member 14)
- TTLL10 (tubulin tyrosine ligase like 10)
- FAM167A (family with sequence similarity 167 member A)
- MIR429 (microRNA 429)
- TNFRSF18 (TNF receptor superfamily member 18)
- LOC391003
- MIR200B (microRNA 200b)
- GYG2 (glycogenin 2)
- POP1 (POP1 ribonuclease P/MRP subunit)
- MIR200A (microRNA 200a)
- ZMAT4 (zinc finger matrin-type 4)
- LRRC38 (leucine rich repeat containing 38)
- PRAMEF9 (PRAME family member 9)
- PRICKLE1 (prickle planar cell polarity protein 1)
- PRAMEF20 (PRAME family member 20)
- FAM167A-AS1 (FAM167A antisense RNA 1)
- LOC400736
- TDH (L-threonine dehydrogenase (pseudogene))
- NKAIN3 (sodium/potassium transporting ATPase interacting 3)
- NIPAL2 (NIPA like domain containing 2)
- H2BW1 (H2B.W histone 1)
- ESRRG (estrogen related receptor gamma)
- PRAMEF16
- NUP210L (nucleoporin 210 like)
- SCNN1D (sodium channel epithelial 1 subunit delta)
- MYC (MYC proto-oncogene, bHLH transcription factor)
- B3GALT6 (beta-1,3-galactosyltransferase 6)
- SDF4 (stromal cell derived factor 4)
- TNFRSF4 (TNF receptor superfamily member 4)
- C1QTNF12 (C1q and TNF related 12)
- UBE2J2 (ubiquitin conjugating enzyme E2 J2)
- LINC01342 (long independently transcribed non-coding RNA 1342)
- PCNP (PEST proteolytic signal containing nuclear protein)
- TRMT10C (tRNA methyltransferase 10C, mitochondrial RNase P subunit)
- ZBTB11-AS1 (ZBTB11 antisense RNA 1)
- RPL24 (ribosomal protein L24)
- ZBTB11 (zinc finger and BTB domain containing 11)
- CEP97 (centrosomal protein 97)
- PDCL3P4 (PDCL3 pseudogene 4)
- NXPE3 (neurexophilin and PC-esterase domain family member 3)
- NFKBIZ (NFKB inhibitor zeta)
- LOC152225
- CLVS1 (clavesin 1)
- ZPLD1 (zona pellucida like domain containing 1)
- ARB2BP (ARB2 family member B, pseudogene)
- SENP7 (SUMO specific peptidase 7)
- UGT2B17 (UDP glucuronosyltransferase family 2 member B17)
- CACNA2D1 (calcium voltage-gated channel auxiliary subunit alpha2delta 1)
- FAM86B1 (family with sequence similarity 86 member B1 (gene/pseudogene))
- FAM90A2P (family with sequence similarity 90 member A2, pseudogene)
- PRKD1 (protein kinase D1)
- FAM86B2 (family with sequence similarity 86 member B2)
- LOC392196 (ubiquitin specific peptidase 17 like family member 2 pseudogene)
- ZNF705D (zinc finger protein 705D)
- SPAG11A (sperm associated antigen 11A)
- FAM90A10 (family with sequence similarity 90 member A10)
- FAM90A7 (family with sequence similarity 90 member A7)
- USP17L7 (ubiquitin specific peptidase 17 like family member 7)
- USP17L2 (ubiquitin specific peptidase 17 like family member 2)
- FAM66D (family with sequence similarity 66 member D)
- LOC100133267
- DEFB130A (defensin beta 130A)
- DEFB4A (defensin beta 4A)
- DEFB4B (defensin beta 4B)
- MIR4801 (microRNA 4801)
- NWD2 (NACHT and WD repeat domain containing 2)
- DTHD1 (death domain containing 1)
- FAM66E (family with sequence similarity 66 member E)
- ARAP2 (ArfGAP with RhoGAP domain, ankyrin repeat and PH domain 2)
- GEM (GTP binding protein overexpressed in skeletal muscle)
- CDH17 (cadherin 17)
- DEFB1 (defensin beta 1)
- GS1-24F4.2 (uncharacterized LOC100652791)
- LOC285847
- CLPSL2 (colipase like 2)
- ARMC12 (armadillo repeat containing 12)
- MIR5690 (microRNA 5690)
- LHFPL5 (LHFPL tetraspan subfamily member 5)
- ETV7 (ETS variant transcription factor 7)
- LZTS1-AS1 (LZTS1 antisense RNA 1)
- GNRH1 (gonadotropin releasing hormone 1)
- SRPK1 (SRSF protein kinase 1)
- SLC26A8 (solute carrier family 26 member 8)
- BRPF3 (bromodomain and PHD finger containing 3)
- PXT1 (peroxisomal testis enriched protein 1)
- PNPLA1 (patatin like domain 1, omega-hydroxyceramide transacylase)
- KCTD20 (potassium channel tetramerization domain containing 20)
- MAPK13 (mitogen-activated protein kinase 13)
- MAPK14 (mitogen-activated protein kinase 14)
- RPL10A (ribosomal protein L10a)
- FANCE (FA complementation group E)
- ETS2 (ETS proto-oncogene 2, transcription factor)
- BNIP5 (BCL2 interacting protein 5)
- STK38 (serine/threonine kinase 38)
- LOC100506990
- PRSS55 (serine protease 55)
- LINC00114 (long independently transcribed non-coding RNA 114)
- ZNF705B (zinc finger protein 705B)
- TULP1 (TUB like protein 1)
- TEAD3 (TEA domain transcription factor 3)
- TCP11 (t-complex 11)
- DEF6 (DEF6 guanine nucleotide exchange factor)
- SRSF3 (serine and arginine rich splicing factor 3)
- MIR3925 (microRNA 3925)
- PPARD (peroxisome proliferator activated receptor delta)
- RP1L1 (RP1 like 1)
- SNRPC (small nuclear ribonucleoprotein polypeptide C)
- TAF11 (TATA-box binding protein associated factor 11)
- ZNF76 (zinc finger protein 76)
- SCUBE3 (signal peptide, CUB domain and EGF like domain containing 3)
- CDKN1A (cyclin dependent kinase inhibitor 1A)
- MIR1275 (microRNA 1275)
- GRM4 (glutamate metabotropic receptor 4)
- SPDEF (SAM pointed domain containing ETS transcription factor)
- ILRUN (inflammation and lipid regulator with UBA-like and NBR1-like domains)
- RPL30 (ribosomal protein L30)
- SNORA72 (small nucleolar RNA, H/ACA box 72)
- RAB44 (RAB44, member RAS oncogene family)
- ANKS1A (ankyrin repeat and sterile alpha motif domain containing 1A)
- ERICH5 (glutamate rich 5)
- PACSIN1 (protein kinase C and casein kinase substrate in neurons 1)
- RPS10 (ribosomal protein S10)
- SMIM29 (small integral membrane protein 29)
- HMGA1 (high mobility group AT-hook 1)
- BLTP3A (bridge-like lipid transfer protein family member 3A)
- PPIL1 (peptidylprolyl isomerase like 1)
- C6orf89 (chromosome 6 open reading frame 89)
- PI16 (peptidase inhibitor 16)
- CPNE5 (copine 5)
- TRHR (thyrotropin releasing hormone receptor)
- HCG4B (HLA complex group 4B)
- RPS10-NUDT3 (RPS10-NUDT3 readthrough)
- NUDT3 (nudix hydrolase 3)

Low copy number (597):
A2ML1, DMRTA2, ELAVL4, HEG1, CCDC32, LINC00701, FAM9A, FAM9B, MIR4756, LASP1, POMC, HNF4G, DNAJC27, BPIFC, ANOS1, RIPK2, CALB1, DECR1, ZFHX4-AS1, UBE2W, NBN, RAP1GAP2, OSGIN2, CHST9, GDAP1,
E2F5, RBIS, CA1, CA13, CA3, CA2, DNMT3A, EFR3B, HEY1, IL7, LRRCC1, PDP1, MIR378D2, LINC00293, MIR4661, SLC26A7, PIP4P2, PEX2, PKIA, HERC1, DCAF4L2, LRRC69, STMN2, ZC2HC1A, IMPA1,
SLC10A5, ZFAND1, RMDN1, ATP6V0D2, NECAB1, OTUD6B, CHMP4C, PPM1L, C8orf88, MRPS28, CIBAR1, REXO1L1P, LINC00534, TPD52, WWP1, ZFHX4, MOS, RPS20, SNORD54, TMEM64, MIR5708, OSR2, DNAJC27-AS1, CNGB3, RP1,
FAF1, CHCHD7, SDR16C5, LINC00968, PLAG1, JPH1, MIR124-2, MIR124-2HG, LINC02906, BHLHE22, LOC401463, LOC286189, MAP1B, PIK3CA, LINC00251, BPNT2, PENK, SNAI2, STAU2, WNK1, SULF1, FLJ46284, TRIQK, ZBTB10, CIBAR1-DT,
MIR548AO, CYP7B1, CRISPLD1, SLCO5A1, SOX17, SNORD87, SNHG6, ARMC1, LOC100507651, CLXN, VCPIP1, C8orf44, VXN, MYBL1, PPDPFL, MMP16, MRPL15, LYPLA1, UBXN2B, MTFR1, TCF24, PDE7A, PTTG3P, COPS5, CSPP1,
RRS1, ADHFE1, INTS13, SLC7A13, SGK3, C8orf44-SGK3, MCMDC2, GOLT1B, ALKAL1, FAR2, ERGIC2, ZNF704, NPBWR1, ETFRF1, FGFR1OP2, TBL1XR1, BHLHE41, SSPN, RASSF8-AS1, MIR4302, MIR548H4, LOC286177, LINC00588, SRGAP2B, LYN,
C8orf34, SPX, LDHB, RECQL, LINC02909, IRAG2, ETNK1, C12orf71, MED21, TM7SF3, C2CD5, LOC100130298, ATP6V1H, MANSC4, MRPS35, REP15, PREX2, TOX, BMAL2, CMAS, PYROXD1, OVCH1, IAPP, DNAI7, KCNJ8,
LINC00477, RASSF8, RB1CC1, GGH, YTHDF3, TTPA, LINC00987, PZP2P, PZP, NKAIN3, SLCO1A2, ARFGEF1, A2M-AS1, M6PR, PHC1, SPIDR, XKR4, STK38L, ABCC9, MIR920, PTHLH, KLHL42, RUNX1T1, LOC100505718, CACNA1C-IT3,
CACNA1C-AS4, FAM90A1, DCP1B, LINC00940, LINC00612, DLG5-AS1, VDAC2, COMTD1, SAMD8, CA8, POLR3A, RPS24, RALYL, FAM86FP, RAB2A, LOC100507424, RHNO1, CACNA1C-AS1, FKBP4, TULP3, LOC283440, ITFG2, NRIP2, ZNF705A, CEBPD,
GYS2, FAM66C, A2M, CCDC91, MYOZ1, DNAJC9, MRPS16, OIT3, PLA2G12B, DUSP13B, P4HA1, LOC100287846, NUDT13, ECD, FAM149B1, LINC00856, FOXM1, PAG1, FGF12, SPSB2, ATN1, GAPDH, C12orf57, IFFO1, SCARNA10,
NCAPD2, MRPL51, VAMP1, MIR200C, TAPBPL, CD27-AS1, PTPN6, CD27, MIR141, RPL13P5, DSTNP2, SCARNA12, PHB2, ENO2, EMG1, SLCO1C1, CFHR1, CHD7, KLRG1, MIR3649, LRTM2, FBXL14, ITPR2, PLAU, C10orf55,
DNAJC9-AS1, SYNPO2L, MSS51, USP54, ZNF503-AS1, DUSP29, LINC00244, PPIF, ING4, ACRBP, TPI1, CHD4, LPAR5, NOP2, SCARNA11, NANOG, NANOGNB, TNFRSF1A, PLEKHG6, RBP5, CLSTN3, C1RL, CD163, C1R, SCNN1A,
C1RL-AS1, C1S, LPCAT3, DPPA3, APOBEC1, GDF3, LRRC23, PLAC9, TMEM254, FOXJ2, C3AR1, POU5F1P3, CLEC4A, NECAP1, PTMS, LAG3, PIANP, MLF2, C22orf46P, SNU13, AGAP5, ADIPOR2, LINC00942, SLCO1B7, ZSWIM8-AS1,
NDST2, MBL1P, CFAP70, DLG5, ZNF503-AS2, ZNF503, PEX5, ACSM4, TEF, ZC3H7B, CD4, CHADL, CLEC4C, FAM110B, PHF5A, TOB2, PPFIBP1, ZNF384, GNB3, GPR162, P3H3, TMTC1, PMM1, CSDC2, RAD52,
POLR3H, XRCC6, DESI1, ACO2, L3MBTL2, CNBD1, RERGL, CAMK2G, CLEC6A, ANXA7, PPP3CB, CD163L1, KRAS, USP5, CDCA3, DYDC2, DYDC1, RANGAP1, ERP27, MIR3974, CD9, LTBR, CAPZA3, PLCZ1, COPS7A,
ZSWIM8, POFUT4, CHCHD1, CLEC7A, CLEC1A, SLCO1B3, KLRC4, CFAP58, SDHAP1, GSTO1, MIR4482, MIR609, DERA, KLRC3, COL17A1, SFR1, MIR936, SLK, CLEC2D, SFTPA2, SMCO3, H2AJ, H4C16, WBP11, SKP1P2,
KCNA5, AP3M1, CLEC4E, CLEC4D, MFAP5, AICDA, SLC25A17, PRXL2A, SLF2, SEMA4G, TWNK, KAZALD1, LZTS2, PDZD7, SFXN3, MRPL43, MIR608, CLEC2B, CLEC2A, CLEC12A, KLRF1, CLEC9A, CLEC12B, KLRF2, NDUFB8,
HIF1AN, WNT8B, MIR4766, ART4, ARHGDIB, DNAJB7, ST13, XPNPEP3, KCNA1, TIGAR, PRMT8, PARP11, CD69, INA, PCGF6, KLRD1, GABARAPL1, KLRK1, KLRC4-KLRK1, CCDC134, SEC24C, GLUD1P3, BMS1P4, STRAP, CFAP43,
EPS8, LOC374443, DDX12P, C12orf60, PNLIPRP2, SPMIP5, PNLIP, PNLIPRP1, PNLIPRP3, CCDC172, SFTPD, VAX1, MIR3663, PLEKHA5, KAT6B, SLC2A3, ST18, NUTM2A, SEC31B, LINC00937, EMX2, EMX2OS, CLEC1B, SNORA12, CHUK,
BLOC1S2, CWF19L1, SCD, OLMALINC, MAGOHB, KLRA1P, ZMIZ1-AS1, PDE6H, MIR33A, MGP, ZCCHC24, SEPTIN3, RBX1, LOC100506393, FGF23, RAD51AP1, GALNT8, FERRY3, NDUFA9, KCNA6, DYRK4, FGF6, STN1, HPS6, KCNIP2-AS1,
KCNIP2, MIR3158-1, MIR3158-2, FGF8, NPM3, OGA, DPCD, FBXW4, POLL, RIMKLB, LINC00857, CLECL1, SFRP1, CALHM3, NEURL1, RPEL1, TAS2R8, TAS2R7, TAS2R9, TAS2R10, STYK1, TAF5, KLRC1, NT5C2, MIR1307,
PRR4, TAS2R13, PRH1, ATP5MK, LMO3, KLRB1, TAS2R50, VCL, PRH2, TAS2R14, NANOS1, PRLHR, TAS2R42, FAM204A, GUCY2C, TSPAN14, ENO4, SLCO1B1, HSPA12A, PLEKHS1, DCLRE1A, NHLRC2, MIR4483, TDRD1, MIR2110,
CASP7, ADRB1, MIR3941, PLEKHA1, ARMS2, SMIM45, MGST1, PDZD8, NSMCE4A, ATE1, SREBF2, LMNTD1, SHISA8, NKX2-3, SLC25A28, R3HCC1L, MIR4685, MIR1287, HPS1, TIAL1, BAG3, ERLIN1, PKD2L1, ACTR1A, WBP2NL,
CUTC, CNNM1, GOT1, LBX1, LBX1-AS1, TLX1NB, TLX1, DMBT1L1, AKAP3, AS3MT, CYP17A1, INPP5F, MIR4682, MCMBP, TMEM254-AS1, PIK3C2G, AEBP2, CYP2C8, CENPM, C10orf88, FAM24A, ACSM6

Gene set: SCLC21H
disease: carcinoma, small cell (Cell Line Ontology, CLO_0008972)
